Organism: Bos taurus
Source: Gene Ontology annotations
Aspect: biological process
Evidence codes: IBA biological aspect of ancestor; IEA electronic annotation; ISS sequence or structural similarity

Genes annotated directly (3):
- SYNPO2L (synaptopodin 2 like): involved in, IBA
- SYNPO (synaptopodin): involved in, IBA
- VIL1 (villin 1): involved in, ISS

Genes annotated directly: involved in, IEA (5):
LIMA1, LIMK1, PFN2, PLEK, SWAP70

Further genes annotated to more specific terms (28):
- ABL1 (ABL proto-oncogene 1, non-receptor tyrosine kinase)
- APOA1 (apolipoprotein A1)
- ARHGEF10 (Rho guanine nucleotide exchange factor 10)
- ARHGEF10L (Rho guanine nucleotide exchange factor 10 like)
- ARHGEF15 (Rho guanine nucleotide exchange factor 15)
- CCDC88A (coiled-coil domain containing 88A)
- E1BHJ0
- EPHA1 (EPH receptor A1)
- EVL (Enah/Vasp-like)
- FHOD1 (formin homology 2 domain containing 1)
- ITGB1BP1 (integrin subunit beta 1 binding protein 1)
- LPAR1 (lysophosphatidic acid receptor 1)
- MYOC (myocilin)
- NF2 (NF2, moesin-ezrin-radixin like (MERLIN) tumor suppressor)
- NRP1 (neuropilin 1)
- PAK1 (p21 (RAC1) activated kinase 1)
- PFN1 (profilin 1)
- PFN3 (profilin 3)
- PPM1E (protein phosphatase, Mg2+/Mn2+ dependent 1E)
- PPM1F (protein phosphatase, Mg2+/Mn2+ dependent 1F)
- RAC1 (Rac family small GTPase 1)
- RHOC (ras homolog family member C)
- ROCK2 (Rho associated coiled-coil containing protein kinase 2)
- S100A10 (S100 calcium binding protein A10)
- SERPINF2 (serpin family F member 2)
- SFRP1 (secreted frizzled related protein 1)
- SORBS3 (sorbin and SH3 domain containing 3)
- WNT4 (Wnt family member 4)

GO term: positive regulation of actin filament bundle assembly
Any process that activates or increases the frequency, rate or extent of the assembly of actin filament bundles.
Identifier: GO:0032233
Synonyms: up regulation of actin filament bundle formation; up-regulation of actin filament bundle formation; upregulation of actin filament bundle formation
Parent terms: is a regulation of actin filament bundle assembly; is a positive regulation of cellular component biogenesis; is a positive regulation of cytoskeleton organization; is a positive regulation of supramolecular fiber organization
Regulates: positively regulates actin filament bundle assembly
Child terms with annotated genes: positive regulation of stress fiber assembly (30)
